GO term: dynorphin receptor activity
Species: Mus musculus
Database: Gene Ontology annotations
Description: Combining with a dynorphin peptide, and transmitting the signal across the membrane by activating an associated G-protein. Dynorphin is any opioid peptide that is generated by cleavage of the precursor protein prodynorphin.
Identifier: GO:0038048
Parent terms: is a G protein-coupled opioid receptor activity; is a G protein-coupled peptide receptor activity
Aspect: molecular function
Evidence codes: IBA biological aspect of ancestor; IEA electronic annotation; ISO sequence orthology; ISS sequence or structural similarity

Genes annotated directly (1):
- Oprk1 (opioid receptor, kappa 1): enables, IEA; ISS; IBA; ISO
